Organism: Homo sapiens
Source: Enrichr library Rummagene signatures
Set type: gene sets mined from supplementary tables of open-access papers
Resource: https://rummagene.com/

Labelled down (888):
MTMR3, PTBP2, GRIA3, DDR1, ZNF821, CUL4A, TNKS2, MYO3B, EFHD2, CCDC157, SNX9, S1PR2, USP7, EPB41L5, BTBD7, LATS1, TNXB, PGAP1, PLCL2, KCNT2, EYA4, CD99L2, BACH1, GPR87, KAT6A,
HNRNPCL2, MEGF6, PTGER3, IFFO2, AJAP1, PIK3CA, ZEB1, KRTAP9-2, PCGF5, HMX1, NSUN7, FGF9, YPEL5, WTAP, UPB1, FOSB, IFRD1, BLTP1, RCHY1, SCNN1A, VWA1, CYP2C9, ATG14, DUSP8, MARCKS,
COL4A3, ZNF880, FAM117B, MTHFD2L, SPOPL, ATP11B, DCAF4L2, JMJD1C, TTC28, CEP126, GNA12, HNRNPCL1, IL1R1, EDRF1, SPATA31D1, GPR132, NR4A2, COX4I1, USP47, LZTS3, DCAF8, KLRB1, STON1, GLIS3, GRIK3,
TNFAIP3, FIP1L1, MTMR10, CCNJ, CDK17, CLEC11A, OPN1SW, TLCD4, ZFAND5, APOE, STON1-GTF2A1L, TXNL1, SLC37A1, TYW5, CH25H, DCTN4, GABARAPL1, TAF5L, RBM47, CXCR4, PDE4D, RBBP6, NEXMIF, HIVEP1, ZNF746,
FOXP1, FOLH1B, PHLDA1, VAV3, GYPB, EREG, ZNF24, RSPH1, RAB2A, RANBP2, UGT2B28, GIMAP5, MAGEB6, MLLT10, LMNA, RREB1, NUB1, MAFF, PLK2, RNF10, HBP1, ZFAND2A, TRIM23, POLR1F, CTDSPL2,
CD8A, PITHD1, RSF1, SIAH1, RPGR, RAB7A, H3-5, CXCL5, RMND5A, NAA15, IL7R, OBSL1, PHF1, LRRC27, DENND1B, FZD7, BLTP3B, SLC8A1, PLB1, WDR26, PPIL4, MSTN, ARHGEF40, TAGAP, GRIK5,
FYB1, KRTAP9-4, PSMD11, SENP6, FNIP1, SDHB, MPP7, BCLAF1, PER1, GABARAPL3, POSTN, WWP2, DENND4A, RHOB, SAR1B, ARRDC2, ACOT6, NDUFA7, LRRN2, EIF1, COL18A1, CIRSR, THRB, MYH7B, BCL2L10,
TRIO, LYZ, PCDH8, KIF1A, HGD, MAGEB6B, IRF1, DIP2A, CDC14C, BMPR2, HYCC2, CYP4A11, FRS2, COPA, TANK, ABTB3, HNRNPC, B3GLCT, ERMN, TNNI3K, AUTS2, SMARCD3, ABHD13, AGAP3, ABCB1,
CARS1, POLR2M, ARRDC4, RYK, FYTTD1, CLDN19, UBR4, RSPH4A, RBM48, LSAMP, KRTAP9-3, GH2, MAK, TAPT1, DHX36, CEBPA, KRTAP9-9, ATAD2B, EIF4A2, RS1, BTG1, DNAJC21, ARHGEF15, XPR1, NCKIPSD,
JMY, CRHR1, FPGT-TNNI3K, GNG2, FGD6, ANKRD13C, AREG, FBXO3, UGT2B15, B9D2, FOXK1, CRK, R3HCC1L, MAL, IDS, GYPE, CD80, RASSF5, RNASEH1, EPHA6, MBNL2, COL1A1, BAIAP3, NFIB, UBE2I,
CSHL1, REM2, ASCC3, CCNL1, TET3, COBLL1, GNAL, ITCH, FNDC11, FOXP4, RGS8, METAP2, SMCR8, TCF7L2, RPS6KA5, ABI3BP, COX17, REN, BBIP1, HIPK1, TNFRSF25, OR2W1, CSH2, FOSL1, TMEM88,
FMN2, BRD7, STIM2, YTHDC1, TRIM63, DLGAP1, MATN3, ITGA2, TNRC18, IVNS1ABP, PVR, CPD, MMP16, VSIR, APBB2, DSTYK, MRPL39, MVB12B, KLF7, FBXO32, KIF3A, CGRRF1, UGT2B11, TSTD2, MYSM1,
CSNK1A1, TSC22D3, TMEM38B, LINC02210-CRHR1, CLEC7A, TTC7A, RGS2, AEBP2, PNO1, MTSS1, SLC49A4, NBEA, EFNA5, CDC20B, SRMS, NFKBID, FAF1, EFCAB3, CCDC66, CIRBP, ZFC3H1, KPNA1, GAPVD1, FAM241A, NCOA3,
SUB1, SPTBN4, ARL5A, AKAP13, CFAP410, ZBTB18, MYADM, PIGA, FMNL1, TRA2A, SIM1, FBXO28, PLA2G2F, TMEM67, RIPK1, ADAM33, CWC25, SMURF1, PTP4A1, RLIM, UTP6, GKAP1, MPL, CASZ1, DYNLT3,
PDE2A, CREBRF, SLC6A6, LMX1A, TIGD4, CD3D, TLN1, CD28, PATJ, HIF3A, DUSP16, HBD, AHR, SEC61B, IQSEC3, MMP21, DLL1, ENY2, RFX3, ACSM3, RBPMS, DGCR2, L3MBTL3, ARHGEF28, WDR86,
CCL5, TRAT1, LYPD6, GNA13, TAB3, ERGIC2, NELL2, VAMP2, CDC14A, HNRNPD, RPL27A, RASSF3, AHI1, USP30, POGK, PRNP, TRAPPC13, KCNH8, HIPK3, ABCC4, NDFIP1, USF3, VSNL1, TEX35, FERMT2,
ANGPTL3, MTRF1L, PIK3IP1, KRTAP9-8, FEM1B, FOS, RHBDD2, CUL1, SAP30L, TEX14, CYP4A22, SREK1, BCAN, PARP6, B3GALT6, DCAF4L1, RBM33, NAMPT, COQ10B, EID3, PRP4K, IRS2, SPRY1, TBX1, CHMP1B,
MOB4, ARIH1, MCF2L, FAM169A, TUB, OGFRL1, PCM1, DICER1, ARX, NLGN4X, ZBTB21, SIN3A, MTMR6, PCIF1, RAB18, NFKBIB, FOSL2, CXCR3, KIF2B, DPEP3, LTF, TSPYL1, UGT2B17, DNAJB9, OPA1,
RAB22A, PFKFB2, H3-3A, PTBP1, TPTE, PPP1R15A, DDR2, ING3, KLF4, GABPB1, ZBTB33, MGAT4A, PPP2CA, RB1CC1, ARHGAP24, TPTE2, CNR1, BORCS6, FGF18, UMOD, TSPYL6, KCNC3, VCPKMT, SLC30A4, TMX4,
SLC3A1, ITGB8, BST1, ARL5B, ST14, ZXDB, NR4A3, SCN1A, BRAF, CYP2C18, SRSF11, ATG5, LMTK2, NUP58, F11, CCDC93, PELI1, EPSTI1, CNST, RNF38, TPP2, ATXN7, CD2, GUCY1A1, GPRASP1,
ZBTB10, ZXDA, TRPC6, AHNAK, CALM1, EZR, OSBP, EIF5, NRIP1, USP42, LZTFL1, MAP4K3, ICOS, CUL2, CADM3, EFHB, ABCD1, PABPC4L, ADNP2, SARAF, PLK3, HBB, UGT2B7, HNRNPH1, FEZF2,
LARGE1, EIF2AK3, LPAR6, ARID4A, MMP28, SAMD8, LRP2BP, FRMPD4, KBTBD2, BTNL9, PDCD4, ZNF451, USP8, NLGN4Y, MPDZ, FBXO42, CORO7, CFAP300, ANXA1, ACTR3, IL5RA, GORAB, VPS13B, PLA2G3, ANKRD28,
ABHD5, INO80D, RAPGEF2, SKP1, IRAK2, VIRMA, RNMT, PRKRA, SMCHD1, FBXO33, CYLD, DLG2, CAND1, ZNF326, CHRNA4, CCPG1, GTF3C4, ESYT2, JUNB, KLHDC8A, DCUN1D1, SIK3, KLHL24, USP38, ZNF639,
ZBTB24, B3GAT2, MAX, ARL4A, DR1, KLF11, MYT1L, HES1, RAB30, PRKCQ, COL3A1, TMPRSS3, NR4A1, CACUL1, HECA, ARG1, CYP2C19, DNAH14, SSH2, CD5, NECAP2, MIGA1, CHD7, RAB21, GATA4,
ZFP36L2, BCL11B, ADH4, PPP4R3B, BCL2, FFAR1, STARD10, ZBTB44, IL6ST, ZER1, RIPOR1, MED6, CASD1, ARMC8, SART3, RGS1, KDM5B, NEFL, MED13, RRP15, RNF103, DYNC1I1, EXOC5, ZMYM5, ATP2B1,
PRR7, CPLX2, MTMR12, FZD8, QKI, CXCL16, PBX4, CYCS, CFTR, ANKRD44, ABCG1, ITK, TOR3A, KCNRG, PSPC1, NDUFAF5, FKRP, TFG, CTRL, DDX52, RIT1, APPL2, TUBB2A, TNFAIP6, EML5,
NLRP4, POLK, LSMEM1, UGT2B4, SNRPE, TCF7, CDS2, NR1D2, DDIT3, KRTAP9-7, CFAP221, MSLN, PRR15, DUSP1, TNNC2, MATN1, MED23, DDX19B, CSRNP1, DCAF4, ICOSLG, LRRC41, RPRD2, KLF3, SEC61A2,
JUND, GIMAP7, ARID4B, CXCL6, HNRNPH3, PRPF18, AURKC, KRTAP9-6, GYPA, PAFAH1B2, S1PR1, FAM177A1, CDC14B, LRRN3, SQSTM1, EPHA3, CARD14, MAP9, CSH1, TLE1, CFAP45, IKZF5, FOXP2, SKIL, RGCC,
PCDHGA11, SP2, MMP11, DCUN1D5, KCNQ5, SPINK5, SMAD4, IL15, NKX2-1, PDXDC1, ELK4, ZBTB7A, DNAJC22, UGT2B10, TNIK, EML4, RICTOR, CCDC82, H1-6, GATA3, MYNN, ISCA1, RALGAPA1, IQCN, SH2B3,
PAX8, PREX2, SAMD5, SLK, COG3, ZNF335, COL1A2, LMO4, ZNF804B, COPS2, NIPAL4, CFAP91, TMF1, SERPINE1, MYO5B, CHD1, RELA, ELL2, CSGALNACT1, GABRB2, RASAL2, KBTBD7, SEMA4C, IGFBPL1, PHF20,
KCNK7, WHAMM, CFAP210, OSGIN2, LAMTOR3, RPS28, IL6, TMEM87A, MBNL1, ZMAT1, SH2D1A, ZNF394, HSPA9, LONRF1, SRSF3, CEP120, HOXA7, DPP4, CRTAM, DSEL, USP15, ARSI, TCP11L2, SLC24A4, NDE1,
KANSL3, ZBTB16, TMEM37, SRSF8, PRDM4, CRY2, GJB3, TMEM63B, PCDHA2, SPATA32, RAB11FIP2, ADRB3, RBMXL2, KRAS, ZBTB43, PDZD8, NAP1L4, RCOR3, PTPRG, TNXA, CAPN7, FOLH1, DCP2, TRAF4, KLF14,
ABCA1, SPON1, LDLRAD4, DDA1, GH1, EML2, NPRL2, WDR20, NGDN, HNRNPCL4, SP3, IP6K1, UBXN1, COL25A1, AP1S3, G3BP2, FAM204A, TCF25, ACTN1, SMAD7, IL12A, CDH8, DHX40, GTPBP1, DDX3X,
NKAPD1, ARAF, HNRNPLL, PSEN1, HERC3, MTO1, PDE4B, RBM38, MEX3C, RC3H2, ANGEL2, KLF6, PPTC7, HSPA13, KDM6B, SPINK4, RASGEF1B, UBE2B, AFF4, TNKS, ARID2, MTSS2, CNOT4, WDR48, PDXDC2P,
CARD10, EIF4G3, IFT57, ETNK1, PMAIP1, CALHM6, DDX50, CHPT1, SON, ACACB, ERICH1, CAPN13, TRIP11, TAMALIN, AREL1, DSG3, ETV3, PPM1A, ZRANB1, PPIL6, SPATA18, CDC42, ANKRD65, TNRC6C, KDM7A,
GPR15, PARP8, C2CD3, RARA, GABRB3, PHC3, MS4A5, HOMER3, ZZEF1, RGS16, ANKLE2, VSIG4, CTBP1

Gene list: PMC4675970-srep17957-s4.xls-Sheet1-FCD5 - Down
Study: PMC4675970
